microRNA set: positive regulation of fibroblast apoptotic process (GO:2000271)
Species: Homo sapiens
Database: miEAA, GO Annotations mature

microRNAs (1):
hsa-miR-181b-5p
